# histone H4 acetyltransferase activity

Organism: Canis lupus familiaris
Source: Gene Ontology annotations
Aspect: molecular function
Evidence codes: IBA biological aspect of ancestor; IEA electronic annotation

Catalysis of the reaction: acetyl-CoA + histone H4 = CoA + acetyl-histone H4.

Genes annotated directly (3):
- A0A8I3PPJ5: enables, IBA; IEA
- HAT1 (histone acetyltransferase 1): enables, IBA
- ING3 (inhibitor of growth family member 3): contributes to, IEA

Genes annotated directly: enables, IEA (6):
ATF2, EP300, KAT7, KAT8, NAA40, NAA50

Further genes annotated to more specific terms (4):
- BRPF1 (bromodomain and PHD finger containing 1)
- BRPF3 (bromodomain and PHD finger containing 3)
- KAT5 (lysine acetyltransferase 5)
- KAT6A (lysine acetyltransferase 6A)

Identifier: GO:0010485
Synonyms: H4 histone acetylase activity; H4 histone acetyltransferase activity
Parent terms: is a histone acetyltransferase activity
Child terms with annotated genes: histone H4K5 acetyltransferase activity (6); histone H4K8 acetyltransferase activity (6); histone H4K12 acetyltransferase activity (6); histone H4K16 acetyltransferase activity (4)
